Transcription factor: Foxg1 (forkhead box G1)
Organism: Mus musculus
Source: UniBind robust binding sites
Method: ChIP-seq peaks with a well-placed motif match, within 1000 bases of a transcription start site; from most of the collection's experiments

Genes with a site, most supported first (1886):
St18, Pcmtd1, 1110002O04Rik, Sema4c, ENSMUSG00000053640, ENSMUSG00000060424, Tpp2, Gm8307, Plcl1, Gm37382, Fzd7, Klf7, Ctdsp1, Gm28387, 4933407L21Rik, Ankmy1, Phlpp1, Gm20753, Nckap5, Zranb3, R3hdm1, Optc, Gm38140, ENSMUSG00000096851, Gm15479,
Rnasel, C230024C17Rik, ENSMUSG00000073528, Cenpl, Dars2, Pbx1, Gm15852, Atf6, ENSMUSG00000053925, Gm15423, Cox20, ENSMUSG00000086350, Dusp10, 1700056E22Rik, 9630028B13Rik, Nek2, Gm38037, Sertad4, Cited2, Ccdc28a, ENSMUSG00000096977, ENSMUSG00000111447, Gm47843, Foxo3, ENSMUSG00000112327,
Bicc1, Zfp280b, Ndufs7, Gm4924, Tcp11l2, Syn3, Ano4, Gm48505, Btg1, Dusp6, Csrp2, Gm47972, Ctdsp2, Rab5b, Slc35e4, Xbp1, H2az2, Plek, Cnrip1, Meis1, Bcl11a, Cimip6, Asb3, Erlec1, Slu7,
Mrnip, Ube2b, Gm12204, Alkbh5, Natd1, Gas7, Per1, Kdm6bos, Polr2a, Arrb2, Ctns, Shpk, Wdr81, Sebox, ENSMUSG00000084969, 5530401A14Rik, Bcas3, Dhx40, Ypel2, Gm22883, Utp18, Mbtd1, Ankrd40, Gm11541, Pdk2,
Igf2bp1, Gm29202, Gm37179, Gm14193, Acly, Rpl27, Dhx8, Hdac5, Mir8101, Hexim2, Mtnap1, Vcf1, Btbd17, Wbp2, Ubald2, ENSMUSG00000043993, Bahcc1, ENSMUSG00000097627, Lpin1, Id2, Hbp1, Prkar2b, Atxn7l1, Gm40418, G2e3,
Gm47139, Rps6ka5, Gm47980, Mir3072, Klf6, Gm48257, Mplkip, Sugct, Tubb2b, Gm48756, ENSMUSG00000114708, Gm47348, ENSMUSG00000114491, Kif13a, Id4, Gas1, Gm48488, Nr2f1, Edil3, Gm4814, Aggf1, Gm47007, Rpp14, Top2b, Kat6b,
Gm7778, Ghitm, ENSMUSG00000021846, Gm49076, Traj29, Traj28, Traj27, ENSMUSG00000093452, Trim13, Bnip3l, Polr3d, Mir320, Xpo7, Siah3, Dach1, ENSMUSG00000115821, 9330188P03Rik, Spry2, Tmtc4, Plcxd3, Ttc33, ENSMUSG00000087532, Nadk2, ENSMUSG00000115127, ENSMUSG00000101568,
Trib1, ENSMUSG00000115784, ENSMUSG00000097085, Ddx17, Gtpbp1, Tubgcp6, Pdzrn4, Or8s16, Rhebl1, Lmbr1l, 4930578M01Rik, Tmbim6, Calcoco1, Cmarr, Tfap4, Ubald1, Socs1, Slc25a1, Klhl24, Ece2, Etv5, AU015336, Gmnc, Eaf2, Golgb1,
Gm49599, Epha3, Mir99ahg, ENSMUSG00000102344, Mrpl39, Gm32624, ENSMUSG00000116885, Paxbp1, 4931406G06Rik, Gm49613, Dnajc28, Scaf8, Gm34684, Gm5091, Atp6v0e, Pacsin1, Tcp11, Gm50238, Pim1, ENSMUSG00000086534, Adamts10, Marchf2, Ly6g6e, Cenpq, Mmut,
Slc25a27, Cyp39a1, ENSMUSG00000089849, Cdc5l, B230354K17Rik, ENSMUSG00000117287, Trerf1, Gm49901, Rab5a, Gtf2f1, ENSMUSG00000109739, Tmem232, Gm22858, Snord53, Rasgrp3, Slc8a1, Prkce, Rab18, Pik3c3, Fam53c, Gm41693, Tmco6, Kcnn2, ENSMUSG00000118074, ENSMUSG00000098284,
Gm50086, Zfp608, Gm4221, ENSMUSG00000080671, 2210409D07Rik, Tcf4, Gm50413, Pold4, Sart1, ENSMUSG00000117959, Ubxn1, ENSMUSG00000118067, Gm28228, Uhrf2, Cstf2t, Ifit2, Fra10ac1, Frat1, Frat2, Pi4k2a, Pdcd4, Ccdc186, ENSMUSG00000118178, Emx2, Emx2os,
Gm13219, Acbd5, Hnmt, Nacc2, Gm25541, Gm13421, Zer1, Crat, Ptpa, ENSMUSG00000075416, Gm13442, ENSMUSG00000089596, C230014O12Rik, Gm27197, Nr4a2, ENSMUSG00000085029, 6430710C18Rik, Plekha3, Fnbp4, Arhgap1, Zfp408, Harbi1, Atg13, Tspan18, ENSMUSG00000075020,
Mpped2, Arhgap11a, Meis2, G630016G05Rik, ENSMUSG00000086328, Ccdc9b, Ciao1, Tmem127, Kcnip3, Chchd5, Mkks, Slx4ip, Gm56450, Psmf1, Rbm39, Dhx35, Gm22936, Sulf2, Nfatc2, Lsm14b, Osbpl2, Rps21, Mir3091, Ppdpf, Bhlhe22,
Pik3ca, Sox2, Sox2ot, Gm42693, Abhd18, 4930577N17Rik, Gm30074, Gm37131, Map9, Prcc, Efna1, Adar, Jtb, Txnip, Nhlh2, ENSMUSG00000088185, Gm43435, Alg14, Neurog2, Papss1, Cxxc4, Trmt10a, Mttp, Gbp7, Sh3glb1,
Rpf1, Ankrd13c, ENSMUSG00000085027, Runx1t1, ENSMUSG00000107859, Gm11915, Lingo2, Zbtb5, 1700055D18Rik, Tomm5, Abca1, Rgs3, Ptprd, Psip1, E130102H24Rik, Sgip1, Tmem59, Tceanc2, Ndc1, Osbpl9, Bsdc1, LOC108168713, Wasf2, Wdtc1, Mtfr1l,
Rsrp1, Syf2, Nipal3, Gm13000, Gale, Rere, Camta1, Gm13133, Gm43623, Rsbn1l, A630072M18Rik, Mpv17, Slc4a1ap, Supt7l, H2af-ps1, ENSMUSG00000107307, Ncapg, 1600023N17Rik, Tmem33, Gm40314, Gnpda2, ENSMUSG00000085858, Ythdc1, Btc, 2010109A12Rik,
Ccni, Ccng2, Gm2861, ENSMUSG00000089809, Gm35394, Btbd8, Chek2, Hscb, Mir701, C130026L21Rik, Gm43758, Rplp0, ENSMUSG00000098072, Cux2, Fam216a, Gpn3, Kdm2b, A930024E05Rik, Zcchc8, Castor2, Gm15627, Zfp113, Ap4m1, Mcm7, Ints1,
Tnrc18, Actb, Wdr95, Ing3, Lrguk, Akr1b1, ENSMUSG00000060411, Mkrn1, Gm10244, Creb5, Mturn, Gm28402, Avl9, Rmnd5a, Tacr1, Wbp1, Gm44287, Paip2b, ENSMUSG00000101655, Gm44418, Abtb1, Gm15612, Klf15, Gm44116, Mtmr14,
Gm44124, Lpar5, Mrpl51, Ncapd2, Crebl2, Lockd, Gm15763, Zfp772, Zscan18, Rps5, Rtn2, Fosb, Smg9, Arhgef1, Cic, Zfp607b, Psmd8, Zfp536, AW146154, Gm20449, Med25, Gm15545, Prmt1, Ftl1, ENSMUSG00000110350,
Spty2d1, Gm32031, Gm45282, Mir344g, A330076H08Rik, Rgma, Gm44686, Gm45169, ENSMUSG00000108861, Gm15412, Nars2, C230038L03Rik, Rsf1, Aamdc, Sbf2, Gm24154, ENSMUSG00000108650, Eef2k, Il4ra, Ypel3, ENSMUSG00000055323, Maz, Sephs2, Gm44729, Gm21974,
Vkorc1, Fam53b, Edrf1, Ctsd, Ing1, Ankrd10, Mir7238, Gm45592, Vps36, Kcnu1, ENSMUSG00000110351, Dusp4, Frg1, ENSMUSG00000097491, Tenm3, Cbr4, Zfp781a, Zfp868, Slc25a42, Arrdc2, Slc27a1, Zfp882, Fam32a, Cpne2, Cfap20,
Smpd3, ENSMUSG00000109868, Txnl4b, Dhx38, Wdr59, Gm16118, Ankrd11, 2810013P06Rik, Zfp1006, Alkbh8, Pin1, Septin7, Vps26b, Ncapd3, ENSMUSG00000085449, Prdm10, 4930517E14Rik, Pknox2, Siae, AW551984, Tbcel, Thy1, Hinfp, Ift46, Sidt2,
Ppp2r1b, Adpgk, Gm34424, Smad6, Atosa, Scg3, Mlip, Cilk1, 4930524O08Rik, Tfdp2, Gm37195, Slc25a36, Sema3f, Arpp21, Clasp2, Wdr48, Gm2449, Gm34425, Lars2, Wdr45, Gm45208, Usp9x, Las1l, Mrpl15, Terf1,
Phf3, Prim2, 1700001G17Rik, Dst, Imp4, Vma22, Gm38033, Unc50, Coa5, Rpl31, ENSMUSG00000091937, Pou3f3, Gm20646, Col5a2, Slc39a10, Nemp2, Mfsd6, Akap19, Ccdc150, Pgap1, Satb2, ENSMUSG00000087022, Spats2l, Ndufb3, Hycc2,
Fam117b, Plekhm3, Idh1, Gm24729, Vwc2l, Aamp, Pnkd, Rnf25, Stk36, Cnppd1, Retreg2, Stk11ip, Mir6352, Slc19a3, Ptma, Hes6, Asb1, Pask, Ppp1r7, Stk25, Gm28536, D2hgdh, Dsel, Clasp1, ENSMUSG00000101179,
Lypd1, Rab3gap1, Lemd1, Klhdc8a, Btg2, Gm4258, Aspm, Swt1, Trmt1l, Apobec4, Rgs8, Glul, Teddm2, Mir8114, Ier5, Gm38038, Cep350, ENSMUSG00000102833, Tor1aip1, Tor1aip2, Tnr, Klhl20, Gorab, Pou2f1, Gm26665,
Ndufs2, Ppox, Dcaf8, ENSMUSG00000092085, Dusp23, Akt3, ENSMUSG00000102432, Tfb2m, Cnst, Coq8a, Psen2, Gm31728, Sde2, ENSMUSG00000102276, Cenpf, Hsd11b1, 4930503O07Rik, Gm30906, ENSMUSG00000112146, Arfgef3, Gm32926, Pde7b, Mtcl3, ENSMUSG00000056316, Tspyl1,
ENSMUSG00000046463, Marcks, ENSMUSG00000111055, Fyn, Cdk19, Smpd2, Ppil6, ENSMUSG00000110843, Grik2, Tbc1d32, Serinc1, ENSMUSG00000094824, Dnajc12, Arid5b, Cdk1, Fam13c, Pcdh15, Bcr, Snrpd3, Gucd1, Pcnt, Slc19a1, Tmem259, ENSMUSG00000095615, Abca7,
Gpx4, Stk11, Efna2, Apc2, Abhd17a, Gm29093, Slc39a3, Zbtb7a, Cactin, Sirt6, Ankrd24, Zfp938, Uqcc6, Polr3b, ENSMUSG00000097309, Abtb3, Ascl1, Anks1b, 4930534H03Rik, Gm31592, Gm48126, Gm16155, Mgat4c, Tbc1d15, Dyrk2,
Cand1, Gm10741, Mbd6, ENSMUSG00000092593, ENSMUSG00000040195, ENSMUSG00000087163, Pan2, Rnf41, Ddx56, Snora9, Snhg15, Gm11986, Etaa1, ENSMUSG00000086468, Rab1a, Peli1, Commd1, Commd1b, Papolg, ENSMUSG00000084769, ENSMUSG00000032985, Ppp4r3b, Stc2, Tlx3, Gm12116,
Wwc1, Tenm2, Sqstm1, Skp1, Aff4, ENSMUSG00000049427, Tnip1, H2bc27, Iba57, Tom1l2, Drc3, Gid4, Atpaf2, Usp22, Ulk2, Ubb, ENSMUSG00000087120, Dnah9, Gm12296, Adprm, Sco1, Snord118, Gm12306, Mink1, Ncbp3,
Inpp5k, Gm16075, Timm22, Nufip2, Dhrs13, Dhrs13os, Tmem97, Slfn9, Cltc, Supt4a, Spag9, Xylt2, Gm11542, Spop, Tbkbp1, Lasp1, Fbxl20, Psmd3, ENSMUSG00000085955, Gm22059, Gm12359, Casc3, Rara, Krt24, Jup,
Coasy, ENSMUSG00000092762, Coa3, Cntd1, Becn1, Nbr1, Brca1, Etv4, Tmem101, Hrob, Ubtf, Gpatch8, Nmt1, Map3k14, ENSMUSG00000078635, Cep95, Ddx5, ENSMUSG00000081360, Pitpnc1, ENSMUSG00000084978, Prkar1a, Abca8a, Sox9, ENSMUSG00000020624, ENSMUSG00000087259,
4732490B19Rik, ENSMUSG00000078251, Cdc42ep4, 1700092K14Rik, 4932435O22Rik, Tmem94, Srp68, Sphk1, Mgat5b, Sec14l1, Gm34418, Cyth1, Dus1l, Narf, Rab40b, Rab10os, Dtnbos, Itsn2, Rhob, Mycn, Nbas, Trib2, ENSMUSG00000097580, ENSMUSG00000113669, Gm47733,
Adi1, Lamb1, Etv1, Lsmem1, Pnpla8, Gm47096, Foxg1, 1810007C17Rik, Akap6, Gm46329, Fbxo33, Rps29, ENSMUSG00000099021, ENSMUSG00000105788, ENSMUSG00000106279, Klhdc2, Max, Pals1, Rad51b, Zfyve26, Ccdc177, Srsf5, ENSMUSG00000112880, Slc8a3, Zfyve1,
Rbm25, ENSMUSG00000113776, Aldh6a1, Lin52, Snw1, Kcnk10, Nrde2, Dglucy, Ddx24, Gm24334, Gm16087, Evl, Kif26a, Akt1, Zfp386, Gm46401, Wdr37, Gm48374, Ggps1, Arid4b, Hecw1, AW209491, Vps41, H2bc12, H2ac12,
ENSMUSG00000104608, H4c8, Gm11335, H3c6, ENSMUSG00000085603, 2610307P16Rik, Ripk1, Serpinb6a, Bphl, ENSMUSG00000113883, ENSMUSG00000114746, ENSMUSG00000100022, Riok1, Cage1, Gm47039, Gm47781, 5033430I15Rik, Atxn1, Dek, ENSMUSG00000114681, Rnf44, Mxd3, Grk6, 1700066J03Rik, ENSMUSG00000080666,
Platr25, ENSMUSG00000096098, Ptch1, ENSMUSG00000110393, Zfp369, Zfp874a, Gm38307, Zfp874b, Gm47469, Arrdc3, ENSMUSG00000089827, Polr3g, Mblac2, Gm55122, ENSMUSG00000114379, Tmem167, Xrcc4, Wdr41, Iqgap2, ENSMUSG00000103545, Kdg4, ENSMUSG00000114846, Trappc13, Trim23, Shld3,
Ppwd1, Cenpk, Kif2a, Zswim6, Ankrd55, Cdc20b, Gm34586, Pxk, Pdhb, Fhit, ENSMUSG00000089785, Ptprg, Cep15, Gm49355, Polr3a, Gm32224, Tasor, Ccdc66, Gm18398, Erc2, ENSMUSG00000109849, Wnt5a, ENSMUSG00000097002, Wdhd1, Socs4,
Gm49150, Atg14, Rnase10, ENSMUSG00000114985, Ndrg2, Dad1, Abhd4, Prmt5, Ajuba, Acin1, 1700123O20Rik, Efs, Jph4, Gm23596, Dhrs4, Dcaf11, ENSMUSG00000053588, Eef1akmt1, 1700039M10Rik, Cdadc1, Gucy1b2, Fam124a, Dpysl2, Gm5464, Zc3h13,
Pcdh9, Klf5, Slitrk5, Gpr180, Gm27198, Mbnl2, Rpl37, Acot10, Gm38234, Mtdh, Klf10, Rad21, ENSMUSG00000115761, Gm26684, Atad2, Fbxo32, Gm15943, Tyw2, ENSMUSG00000097493, ENSMUSG00000116498, Mir30b, Gm26621, Sharpin, Maf1, Tst,
Mpst, Gm10865, Tnrc6b, Ep300, ENSMUSG00000080527, ENSMUSG00000103520, Mpped1, Gm49523, Lncppara, Gm49472, Alg10, Mir7648, Kif21a, Slc38a2, Gm38144, Kcnh3, Pou6f1, 1110013H19Rik, Atg101, Zfp740, Prr13, Atp5mc2, Mir688, Copz1, Pde1b,
Hapstr1, Snn, Mpv17l, Pdxdc1, Prkdc, Mcm4, Cdc45, Ufd1, Hira, Mrpl40, Abcc5, Ap2m1, Camk2n2, St6gal1, BC106179, Bcl6, Gm37419, Lsg1, Tnk2, Kalrn, Slc49a4, Hspbap1, Lsamp, Naa50, Ccdc80,
Gm17900, Bbx, ENSMUSG00000081453, Cblb, Nfkbiz, Nxpe3, Tbc1d23, Gm49576, Zfp654, Cggbp1, Gabpa, Atp5pf, Tiam1, Smim11, Rcan1, Mir802, Cbr1, Hlcs, Gm6599, Get1, Tmem242, T2, 1700010I14Rik, Gm49959, Lnpep,
Ppp2r1a, Gm49761, Zfp945, Zfp40, Zfp13, Kctd5, Rps2, Snora64, Snora78, ENSMUSG00000090101, Ciao3, Wdr90, Luc7l, Dusp1, Crebrf, Lemd2, Taf11, Gm49801, Armc12, Gm41506, Kctd20, ENSMUSG00000117080, Gm26885, Glo1, Gm38099,
Zfp811, Gm26693, Zfp763, Pfdn6, Wdr46, Rcan2, Tmem151b, Vegfa, Mir6976, Pex39, Tbcc, ENSMUSG00000117009, Hdgfl2, Micos13, Slc25a23, Gpr108, Trip10, Vapa, Ralbp1, ENSMUSG00000117335, Gm49923, Spast, Slc30a6, Yipf4, Ttc27,
Cebpz, Ndufaf7, Srsf7, Ttc39d, Ppm1b, 1110020A21Rik, Pigf, Cript, Calm2, ENSMUSG00000117414, Nrxn1, Arhgap12, Mkx, ENSMUSG00000117356, Mpp7, Cables1, ENSMUSG00000097440, Gprasp3, Riok3, Npc1, Impact, ENSMUSG00000117536, Taf4b, Cdh2, Gm7720,
Gm7758, Gm50049, Nol4, Mapre2, ENSMUSG00000086287, Zscan30, Ino80c, Gm24246, Sap130, Ammecr1l, Polr2d, Gm26533, Brd8, Kif20a, Paip2, Gm50163, ENSMUSG00000065145, Lars1, Ppp2r2b, Dmxl1, Tnfaip8, 9330117O12Rik, ENSMUSG00000088617, Marchf3, Megf10,
Gm50352, Chmp1b, Gm50169, Rnmt, Mims1, ENSMUSG00000110211, Gm50262, ENSMUSG00000117984, Mbd1, ENSMUSG00000088144, Smad7, ENSMUSG00000088143, Gm31265, Gm23859, Mrpl21, Ighmbp2, Ppp6r3, ENSMUSG00000024869, Gm16312, Nudt8, 4833408A19Rik, Rps6kb2, Znrd2, Gm50387, Ltbp3,
Otub1, Atl3, Hnrnpul2, Ttc9c, Bscl2, Gng3, Uqcc3, Eef1g, Klf9, Smarca2, Pum3, Rcl1, Sgms1, Gm50210, Pank1, Tctn3, Entpd1, Morn4, Slc25a28, BC037704, Scd2, Hif1an, ENSMUSG00000117848, Btrc, Sfr1,
Mxi1, Tcf7l2, Pnliprp1, Frmd4a, Bend7, Gm28641, Taf3, ENSMUSG00000103570, Prkcq, Stam, Stamos, Mllt10, ENSMUSG00000086340, Armc3, Otud1, Cacfd1, Brd3, Tsc1, Gle1, Asb6, Plpp7, St6galnac6, Lmx1b, Nr6a1, Wdr38,
ENSMUSG00000085755, Epc2, Wdsub1, Tbr1, Csrnp3, ENSMUSG00000085386, ENSMUSG00000087043, ENSMUSG00000109667, Gorasp2, Gm26558, ENSMUSG00000064263, Atf2, Itga4, Pde1a, Serping1, Ambra1, Gm13889, ENSMUSG00000085417, Gm13872, Cat, Abtb2, Pax6os1, Dnajc24, ENSMUSG00000074981, BB218582,
Ccdc34, Slc12a6, ENSMUSG00000096764, Scg5, Spred1, Plcb2, Tyro3, Ccndbp1, Ap4e1, Acoxl, Bcl2l11, Slc20a1, Gm56350, Dnaaf9, Cds2, ENSMUSG00000082849, Cfap61, Kiz, Xrn2, Zfp120, Entpd6, Pdrg1, Asxl1, 2500004C02Rik, 1700003F12Rik,
Dlgap4, Gm14169, Mafb, Neurl2, Zmynd8, Gm14321, Tshz2, Pfdn4, Gm16796, Rae1, ENSMUSG00000086114, Phactr3, Cables2, Prpf6, Myt1, Pcmtd2, Zbtb10, Armc1, Gm37480, Gm37136, Ect2, 1700125G22Rik, Mynn, Sec62, ENSMUSG00000097786,
Gnb4, Ttc14, Zfp267, Ankrd50, Mfsd8, Gm2011, 6430590A07Rik, Gm31415, Maml3, Gm42607, Plch1, Tiparp, 4931440P22Rik, Gm26442, Gm37213, Fstl5, Cd1d1, Arhgef2, Crtc2, Gatad2b, ENSMUSG00000105350, Golph3l, Gm42671, Anp32e, Gm42743,
Gm20628, H2bc18, Gm42819, Phgdh, Zfp697, Gm43465, Rsbn1, Cttnbp2nl, Ahcyl1, Gm43099, Prpf38b, Sass6, Trmt13, Ptbp2, ENSMUSG00000106376, Ndst4, Ank2, Mcub, Gm42449, Ints12, Gstcd, ENSMUSG00000080330, Ccn1, ENSMUSG00000097183, Prkacb,
Miga1, Gm43527, 1810013D15Rik, Cth, Trp53inp1, Virma, Gem, Pdp1, 1700123M08Rik, ENSMUSG00000086017, Nkain3, Ccnc, Pou3f2, Ankrd6, Pm20d2, Pnrc1, Zfp292, Bag1, Chmp5, Dctn3, Ccin, Rnf38, Zcchc7, Slc25a51, Nr4a3,
Gm12511, Gm11484, Gm11250, Tle1, ENSMUSG00000110373, Nfib, Gm25811, Haus6, Cyp2j9, Dnajc6, Lrp8os2, ENSMUSG00000028612, Tut4, Zfyve9, Kti12, Dmrta2, ENSMUSG00000085256, Elavl4, Tmem69, Ccdc163, Mmachc, Urod, Hectd3, Atp6v0b, Hivep3,
Trappc3, Csmd2, Gm12968, Yars1, S100pbp, Iqcc, Pef1, Rcc1, Ppp1r8, Tmem222, Arid1a, Hmgn2, Mir6403, Tmem50a, Zbtb40, Rap1gap, 4933427I22Rik, Arhgef10l, Gm13062, Ube4b, Thap3, Tprg1l, Aurkaip1, Pex1, Rbm48,
Sema3a, Magi2, 4921504A21Rik, Tomm7, Smarcd3, Nub1, Dpp6, Insig1, Tyms, Nrbp1, Gm9970, Ppp1cb, Gm43312, Tmem129, Tacc3, Mxd4, Nop14, Grk4, Rgs12, Hs3st1, Rab28, Bod1l, Gm43504, ENSMUSG00000077316, Sel1l3,
Gm10441, N4bp2, Slain2, ENSMUSG00000106735, ENSMUSG00000107061, Exoc1, ENSMUSG00000106611, Epha5, Uba6, Utp3, Rchy1, Thap6, Prdm8, Slc10a6, Gm26692, ENSMUSG00000105421, Chfr, A630023P12Rik, Gm16019, Ficd, Myo1h, Pxn, Nos1, Gm43051, Ddx54,
Rita1, Anapc5, Gm43413, Gm42908, Dhx37, Gm43752, Aacs, Slc15a4, Gm43474, Mmp17, Gtf2i, Mir7228, Wbscr25, ENSMUSG00000106913, Cux1, ENSMUSG00000029720, Fbxo24, Lrch4, Spacdr, Mafk, Chst12, Sdk1, Ccz1, ENSMUSG00000093856, Tecpr1,
Gm43267, Pan3, Uspl1, Mm2pr, Fry, Casd1, Pdk4, Foxp2, Gm4876, ENSMUSG00000098570, ENSMUSG00000098791, Pot1a, Tnpo3, Zc3hc1, 1700012C14Rik, Lncpint, Ephb6, ENSMUSG00000084422, Zfp282, Zfp212, Lrrc61, C530044C16Rik, ENSMUSG00000118645, Hnrnpa2b1, Cbx3,
Hibadh, Neurod6, Gm44233, Gm44281, Eif2ak3, Kdm3a, Atoh8, Aup1, Htra2, Ino80b, Atp6v1b1, Zfp638, Snrnp27, ENSMUSG00000108118, H1f10, Gm5577, ENSMUSG00000106591, Podxl2, Mrps25, ENSMUSG00000088699, ENSMUSG00000108074, Crbn, Sumf1, Gm44192, Setd5,
Gt(ROSA)26Sor, Brk1, Atp2b2, Tmcc1, Adipor2, Ccdc77, Slc25a18, 1700063H04Rik, Aicda, Gm5112, Pex5, Grcc10, Rnu7, ENSMUSG00000055818, H4c16, Gm43969, Ptpro, St8sia1, Sox5, Klhl42, Tfpt, Prpf31, Ttyh1, Leng8, D030047H15Rik,
Hspbp1, Ube2s, Isoc2b, Zfp524, Fiz1, Gm44973, Zfp444, Peg3, Usp29, ENSMUSG00000098657, Gm22649, Bbc3, ENSMUSG00000065893, Fbxo46, Ppp1r37, Clptm1, Zfp180, Zfp428, Rabac1, Dmac2, Itpkc, Pld3, 2310022A10Rik, Zfp59, Zfp974,
Eid2b, Map4k1, Eif3k, Gm26604, Gm44632, Zfp146, Gm5113, Gm50483, Prodh2, Lin37, Josd2, Myh14, Akt1s1, Tbc1d17, Mir707, Rras, Gys1, Ruvbl2, Plekha4, Ppp1r15a, Sphk2, Rpl18, Cyth2, Gm45444, Otog,
Uevld, Gm38059, Tubgcp5, Herc2, Gm34121, Mkrn3, Mphosph10, Mcee, Adamts17, Polg, ENSMUSG00000108599, ENSMUSG00000102995, Nmb, Ramac, 3110040N11Rik, Gm45845, Gm45016, Hikeshi, Tmem126a, Gm44907, Pcf11, Fam181b, ENSMUSG00000108532, Gm15635, Pgm2l1,
Gm34821, Anapc15, Lrrc51, Smpd1, Mrpl17, Lmo1, Zbed5-ps, ENSMUSG00000085049, Sox6, 1110004F10Rik, ENSMUSG00000087621, ENSMUSG00000053081, Usp31, Tnrc6a, Gm23168, Nsmce1, Katnip, Gtf3c1, Nfatc2ip, Sgf29, 2510046G10Rik, Zfp764l1, Phkg2, Gm28198, Tacc2,
Chst15, Gm28747, Bet1l, Ric8a, Gm45785, Rnh1, Shank2, Insr, Zfp958, Gm7461, Gm6410, 4933430N04Rik, Gm44784, Irs2, Tfdp1, Mcph1, Dusp26, ENSMUSG00000085672, Sorbs2, Snx25, Gm15634, Casp3, Primpol, Fbxo8, Cep44,
Hmgb2, Clcn3, Tma16, Psd3, Ncan, Ell, ENSMUSG00000080058, Rab3a, Hmgn2-ps, Nr3c2, ENSMUSG00000109738, Noazfp, Elmod2, Gm26887, Zswim4, Gm50464, Gcdh, Junb, Gpt2, Lonp2, Siah1a, ENSMUSG00000074178, N4bp1, ENSMUSG00000098434, Chd9,
Aktip, Rpgrip1l, Fto, ENSMUSG00000110274, Gm45332, Crnde, Bbs2, Gm15890, Plekhg4, Zdhhc1, Gfod2, Zfhx3, Glg1, Gabarapl2, Dynlrb2, Cdyl2, Mbtps1, Gse1, Gm26971, Gm26759, Mir5618, ENSMUSG00000111061, Fbxl12os, Gm48069, Fbxl12,
Ubl5, Tyk2, Cdkn2d, Ilf3, Dcps, Slc37a2, Gm48081, Ccdc15, Gramd1b, Gm35177, Mir100hg, Kmt2a, ENSMUSG00000110773, Ube4a, Fxyd6, ENSMUSG00000110997, 4930448E22Rik, Ncam1, Bco2, Il18, Dixdc1, Fdxacb1, Cfap68, Mir34b, Mir34c,
Poglut3, Ube2q2, Hmg20a, Gm47175, Lingo1, Neil1, Scamp5, Csk, Gm48805, ENSMUSG00000111147, Cln6, Map2k5, Gm22571, Gm23344, ENSMUSG00000094411, Snapc5, Usp3, Myo1e, Rfx7, 4930509E16Rik, ENSMUSG00000096559, Ccpg1, Pierce2, ENSMUSG00000065037, C920006O11Rik,
Gm47430, Phip, ENSMUSG00000111820, Zfp949, Cep70, Gm38327, Msl2, Gm28979, ENSMUSG00000057710, Rbm6, Qrich1, Nme6, ENSMUSG00000070282, Gm52983, Glb1, Tmppe, Cnot10, Gm17396, Xirp1, ENSMUSG00000110730, Trak1, Fyco1, Kdm6a, Steep1, Stag2,
Rtl8b, Mir105, Hcfc1, Pcyt1b, Ogt, Hdac8, Armcx1, Tmsb15b2, Tmsb15l, Tmsb15b1, Sh3kbp1
